Vibrio proteolyticus: curated Gene Ontology annotations
Source: UniProt-GOA
Evidence codes: EXP inferred from experiment

extracellular region (cellular component, GO:0005576)
- Q01693 (Bacterial leucyl aminopeptidase): located in, EXP PMID:1569090
